Organism: Sus scrofa
Source: Gene Ontology annotations
Aspect: biological process
Evidence codes: IBA biological aspect of ancestor; IEA electronic annotation

Genes annotated directly (6):
- MFF: involved in, IBA; IEA
- MIEF1 (mitochondrial elongation factor 1): involved in, IBA
- MIEF2 (mitochondrial elongation factor 2): involved in, IBA; IEA
- MUL1 (mitochondrial E3 ubiquitin protein ligase 1): involved in, IBA; IEA
- PGAM5 (PGAM family member 5, mitochondrial serine/threonine protein phosphatase): involved in, IBA
- PINK1 (PTEN induced kinase 1): involved in, IBA

Genes annotated directly: involved in, IEA (8):
- VPS35 (VPS35 retromer complex component)
- SPIRE1 (spire type actin nucleation factor 1)
- BNIP3 (BCL2 interacting protein 3)
- RALA (RAS like proto-oncogene A)
- FGD4 (FYVE, RhoGEF and PH domain containing 4)
- MARCHF5 (membrane associated ring-CH-type finger 5)
- RALBP1 (ralA binding protein 1)
- MCU (mitochondrial calcium uniporter)

GO term: positive regulation of mitochondrial fission
Any process that increases the rate, frequency or extent of mitochondrial fission. Mitochondrial fission is the division of a mitochondrion within a cell to form two or more separate mitochondrial compartments.
Identifier: GO:0090141
Synonyms: positive regulation of mitochondrial division
Parent terms: is a positive regulation of organelle organization; is a positive regulation of developmental process; is a regulation of mitochondrial fission
Regulates: positively regulates mitochondrial fission
